Organism: Homo sapiens
Source: ChEA3 tissue library, lymphatic
Content: genes co-expressed with the factor in samples of this tissue

Co-expressed genes (300):
CDK5RAP3, HEXD, UNC93B1, ARHGAP4, DPP7, CCM2, CARS2, RGL2, FO538757.1, GSDMD, AC012314.1, AC012314.2, AC012314.3, AC012314.4, AC012314.5, AC012314.6, PCED1A, CCDC106, TNFRSF14, ARFGAP1, TMEM259, CD1D, SNRNP70, CTBP1, TRIR,
ENTR1, TP53I13, SIRT7, FASTK, AGER, CHKB, TRMT1, SMARCD2, KAT2A, RAB24, CCDC88B, OGFR, USF2, GTPBP6, FAAP100, EGLN2, RHOT2, NSUN5P2, ULK3, MAN2C1, CARMIL2, TAF1C, TAFAZZIN, RP5-882O7.1, MAP2K2,
ANKRD13D, RP11-974F13.1, FAM187B, ZBTB48, ALDH16A1, AL513523.1, AL513523.2, ATP13A1, SLC9A5, RBM6, PABPN1, RXRB, UPK3BL1, ARRDC1, ADCK5, NCF1, WASHC1, WASH3P, INTS11, MRPS25, ENGASE, VARS2, WASH7P, CAPS, CSNK1G2,
PRR14, IRF3, LAMTOR4, PCP2, KLHL17, CLK2, CIRBP, CNPY3, OXLD1, BAX, ZGLP1, ZFTRAF1, RPS7, PTGES2, CDK9, CSK, RABEP2, BRMS1, HRAS, NCF1B, NADK, CCS, RPS17, NAPSB, GET4,
RAB4B, CPT1B, OSGEP, STX10, SRRT, WDR6, AKAP17A, RP3-395C13.1, CDK11B, PARP10, KIFC2, DCAF15, SYMPK, WASH6P, MBD3, LIMD2, ATAD3B, SH2B1, TELO2, HDAC10, NT5C, INPPL1, SSU72, FCRLA, FAM193B,
TMEM175, AIP, ARFGAP2, FAM156B, CD19, SCRN2, NCF1C, DPH7, SH3GLB2, SPSB3, AHSA2P, MAP4K1, DUS1L, CD72, ACP5, DDX39A, SLC12A9, AP5Z1, ABTB1, ANAPC2, SOWAHD, TRAPPC14, CENPT, NADSYN1, TBC1D3L,
RP11-168A11.4, TAF6L, PRR22, NR1H3, CYBA, STK11, KLHDC4, CDK10, DDX56, CTSZ, YJU2B, SART1, DUS3L, TUBGCP6, LSM7, GPHA2, SAP25, CPSF4, CNPPD1, TRMT2A, CAPN10, QTRT1, RP11-889L3.1, TOR3A, DTX1,
PTPN18, AKAP8L, RELL2, CES1P2, RP4-798A17.5, C16orf86, RSAD1, PPP1R12C, INO80E, ZBTB22, ARHGAP27, GTF3A, PSME3IP1, PEX6, CCNL2, RASSF4, DCAF8, LUC7L, MIGA2, RPL29, TYSND1, BLNK, CD79A, BTK, MT-ND3,
RNASET2, JTB, CHKB-CPT1B, TMEM86B, SNRPA, RPL36A, TRPC2, SSBP4, NPEPL1, FIZ1, DEF6, PTP4A3, R3HDM4, U2AF2, RP1-228P16.1, NME3, ZNF511, APBB3, CD79B, CIB1, CEBPE, CH507-9B2.9, ITPA, TFEB, FBXL6,
SF3A2, PAOX, GRK2, SELENOO, MT-CO1, FBXO44, CHTF18, BLK, SPIB, RP11-407N8.4, ABCA7, RFNG, BTBD2, ZNF266, RPL12, STAT6, SPG7, TNFRSF13B, TNFSF13, LRCH4, GSAP, PFDN5, CARD11, SYK, GIGYF1,
SIT1, ZNF513, PKN1, SEMA7A, ARFRP1, RPL8, WAS, NPM1P25, RENBP, DENND4B, IGLV3-24, WASH2P, PUS1, FCRL2, CR2, ZACN, SPI1, ANGPTL6, MAF1, GRAP, VPS4A, EIF3G, HLA-DOB, FCHSD1, TBC1D10C,
TSC22D4, MIIP, PRKRIP1, RPS19BP1, AKR1A1, TCIRG1, GGA1, MLLT10P2, COTL1, TMUB1, DDX51, MAPK8IP3, PILRB, COG4, GDPD3, RPL37, EMID1, TBC1D27P, ABHD17A, RANBP3, NAGK, NPAS1, AMDHD2, RP11-364B14.3, CBLN3

Transcription factor: USF1 (upstream transcription factor 1)
